Relations of Homo sapiens FAM222A in MSigDB transcription factor motif sets, through Pathway Commons

FAM222A has its expression controlled by REPIN1.